MP:0001658 increased mortality induced by gamma-irradiation
Mus musculus, Enrichr library MGI Mammalian Phenotype 2017

Set type: genes associated with a phenotype

Genes (27):
- Brca1 (breast cancer 1, early onset)
- C9ORF142
- Ccng1 (cyclin G1)
- Cops6 (COP9 signalosome subunit 6)
- Ewsr1 (Ewing sarcoma breakpoint region 1)
- Fus (fused in sarcoma)
- Gpx4 (glutathione peroxidase 4)
- H2ax (H2A.X variant histone)
- Hmgn1 (high mobility group nucleosomal binding domain 1)
- Ing1 (inhibitor of growth family, member 1)
- Kcnj8 (potassium inwardly-rectifying channel, subfamily J, member 8)
- Kmt2e (lysine (K)-specific methyltransferase 2E)
- Mcph1 (microcephaly, primary autosomal recessive 1)
- Mdm2 (MDM2 proto-oncogene)
- Nabp2 (nucleic acid binding protein 2)
- Nbn (nibrin)
- Parp1 (poly (ADP-ribose) polymerase family, member 1)
- Parp2 (poly (ADP-ribose) polymerase family, member 2)
- Per2 (period circadian clock 2)
- Prkdc (protein kinase, DNA activated, catalytic polypeptide)
- Rbm38 (RNA binding motif protein 38)
- Rnf8 (ring finger protein 8)
- Rpl27a (ribosomal protein L27A)
- Snai2 (snail family zinc finger 2)
- Trp53 (transformation related protein 53)
- Trp53bp1 (transformation related protein 53 binding protein 1)
- Usp1 (ubiquitin specific peptidase 1)
